Organism: Rattus norvegicus
Source: Gene Ontology annotations
Aspect: molecular function
Evidence codes: IBA biological aspect of ancestor; IEA electronic annotation; ISO sequence orthology

Genes annotated directly (1):
- Adat1: enables, IBA; IEA; ISO

Genes annotated directly: enables, IBA (5):
Adad1, Adad2, Adar, Adarb1, Adarb2

Further genes annotated to more specific terms (1):
Adat2

GO term: tRNA-specific adenosine deaminase activity
Catalysis of the reaction: adenosine + H2O = inosine + NH4+, in a tRNA molecule.
Identifier: GO:0008251
Synonyms: tRNA-adenosine deaminase activity
Parent terms: is a adenosine deaminase activity; is a catalytic activity, acting on a tRNA
Child terms with annotated genes: tRNA-specific adenosine-37 deaminase activity (1); tRNA-specific adenosine-34 deaminase activity (1)
